# WRKY24 (AT5G41570) (part 2 of 3)

Organism: Arabidopsis thaliana
Source: AGRIS AtRegNet

DAP-seq targets, PMID 27203113, continued:
AT3G45260, AT3G27997, AT1G43940, AT3G43220, AT4G15720, AT4G18940, AT1G56640, PLT2, ARR11, AT4G21865, AT2G38660, AT5G45220, AT2G22610, SPL5, AT2G28810, LAC14, AT5G56544, AT2G05760, NDB3, AT5G03660, GH9C3, OLI2, ICK6, NAC070, ROPGEF11,
CYCD3;3, AT4G04340, AT1G22767, AT4G00905, NGA3, AT5G56440, AT4G10220, CYP84A4, DPA4, AT5G05190, AT1G27921, AT1G41840, AT4G16235, TTG1, AT1G77530, AT5G21090, AT5G04480, AT4G20040, AT3G48570, AT3G12950, MIR157a, AT3G26440, AT5G10605, AT3G48400, AT1G53610,
PER4, OPT9, AT3G23080, MYB61, AT1G53360, AT1G17230, AT5G32702, GRX4, AT5G66490, ATL15, DGAT3, GH9B16, APTX, AT1G53163, AT4G22280, AT2G04100, TIP4;1, AT5G06990, TT12, AT2G42760, AT2G01560, AT5G62260, AT4G37620, AT5G52965, MYB23,
AT1G18960, NRPC1, URH1, AT5G27700, DAR3, AT5G23340, AT2G47740, CYP82C4, AT1G17300, FBW2, AT2G37880, AT1G15610, AT4G35750, AT5G28600, AT5G19090, FIP2, AT3G15250, DL1C, CHX26, MIR166e, AT4G07475, MYB107, SIG2, AT5G07315, AT3G13500,
SGT, AT3G51450, ACO2, AT2G39518, AT5G62350, LOG6, COP1, AT5G06220, AT2G21480, AT4G31875, SP1L4, AT1G66710, AT5G37478, SEC8, AT1G69790, AT2G45120, AT1G29710, DPA, AT1G13680, DSPTP1, NSP4, AT1G76580, AT1G23201, MLO2, AT5G08390,
RCD1, AT2G44820, MIR845a, AT1G64680, ATK5, AT5G19970, AT5G28515, AT5G14020, AT1G10300, UGT72E3, AT1G08900, AT4G06534, AT3G27340, AT3G48960, AT3G58600, BIR1, RR3, MAPKKK18, GYRB3, AT3G20340, AT1G13230, AT5G17720, AT1G70430, AT3G04220, ABCB24,
MAPKKK15, AT1G70780, AtIPCS3, TIFY10B, AT4G34550, WRKY42, CNGC8, AT3G52060, PRP40A, AT5G38310, AT1G35745, TOM3, OASC, FD3, SCL5, AT1G12030, RVE8, AT3G54240, FBD1, AT2G22460, AT5G65650, PAP5, PAP22, AT5G04750, AT1G48120,
AT4G08230, WRKY24, WAKL2, WRKY26, AT2G04135, AT2G40765, AT4G10507, ERF8, AT5G66310, COBL8, KCS5, DRIP1, AT3G45080, NDT1, AT1G52900, GH3.9, AT5G67411, AT3G03280, AT3G14100, AT5G04970, RS2Z32, AT1G33360, AT3G10590, COL9, AT4G04730,
AT2G30710, AT1G33090, AT2G11910, AT1G20816, EMB2766, CAM9, AT3G16750, AT3G43570, AT5G46080, AT1G47950, AT5G49015, AT5G46325, ABCC13, CYP705A2, AT2G41550, AT4G06682, GH3.17, AT1G26690, AT5G57710, GXMT1, AT5G28280, CDF1, AT5G43710, LBD31, RLP38,
AT1G66890, SQS1, AT2G21850, AT1G14455, CYP71B22, AT3G23570, GSTT3, AT5G27280, AT1G14730, AT5G61560, UPL6, IOS1, RID2, AT3G13760, PIRL8, AT5G11880, AT3G49162, CYP81K2, AT2G13975, SRO5, SNRK2.3, HTA11, KRP6, AT2G16530, AT5G59700,
HAT2, COR413IM1, AT2G16010, SOG1, AT1G06580, AT5G64685, PSK2, AT5G23520, AT1G36445, AT3G09925, AT5G65370, AT3G55410, AT2G07740, PP2-A15, AT4G03020, PMEPCRF, AT1G63810, AT2G48030, AT2G47550, GSTF2, AT1G74910, AT2G28315, AT2G36440, AT3G51360, AT3G61270,
AT1G41810, AT1G52710, WRKY3, AT2G31390, AT4G01740, ZAC, SYP123, ATCHX13, AT3G07230, AT1G70200, GolS1, COPT3, AIG2L, AT5G50890, AT5G23405, AT5G01734, AT1G80745, SAC9, UBC33, MENG, ETG1, AT4G15053, VFB2, AT1G30860, AT5G60310,
LBD9, AT1G17500, AT5G39000, AT4G06702, CENP-C, AT1G49030, CYP81F3, KNAT2, DCL3, SERK5, CYP702A2, AT1G48100, AT2G13940, emb2738, CXE18, PDLP2, AT5G56975, AT4G27300, IDL1, AT3G10720, AT4G39270, AT1G54240, AT1G69020, AT1G78530, AT5G10530,
FUT10, LCR59, AT2G30220, MIR839, AT1G67510, AT5G08460, AT3G19250, AT5G51220, AT5G56610, AT1G76440, LSU4, AT1G30320, AT3G50300, PIP5K3, AT4G29750, AT2G11190, PSB29, PGK, AT5G13400, AT1G62410, ABF4, AT5G50030, AGP30, AT2G37140, AT2G16930,
AT3G61389, AT2G27080, AT3G43510, IGMT2, EMB1303, MTHFR1, TPST, AT5G02240, UBP21, SPS1F, DMT2, SAG24, STH, IDD1, AAP1, EXT3, PDK, TI1, PFL, SYTA, AT3G55735, AT1G24440, AT1G21920, AT1G30580, FANCM,
AT2G22122, MIR167a, AT5G07710, AT1G18210, scpl16, AT3G01720, AT3G30335, CER9, AT1G10585, ERH3, AT5G45350, JAZ10, AT4G18740, FY, LRL1, AT2G03900, AT5G01570, AT2G24160, AT5G48440, AT5G48420, IQD1, AT5G47740, XIF, PERK9, AT5G51400,
OFP8, CYCD4;2, AT5G22990, GulLO3, AT5G51520, AT1G52630, RLK1, AT1G06540, AT5G14430, AT3G20760, AT2G33780, EMB2654, AT1G02575, AT1G62870, AT1G13380, CYCA1;1, MEE16, AGC2-1, SRG3, CSLA03, AT2G40820, CHIA, AT3G18773, ABCG16, AT4G09090,
AT1G02391, AT3G59765, ROPGEF2, AT3G09470, AT2G22420, AT1G35300, EMB2271, ML1, ABCG42, IAA30, OVA9, AT1G77746, CSN5A, AT4G09625, AT5G29210, ATM, WRKY19, CMT1, AT3G47610, AT4G30380, HDG12, AT1G31990, MED6, AT1G02490, AT2G15830,
AST56, EOL1, PA200, AT3G01175, AT3G18640, AT3G61950, AT4G08450, AT4G03340, ZFP8, VPS26A, AT4G26710, AT2G15345, AT5G59360, AT2G19260, AT2G30300, AT5G49680, AT5G59990, RTFL13, AT3G46260, AT4G22840, AT5G47420, SELT, AT5G16170, AT2G44940, AT3G03405,
RRS1, HAE, AT1G33880, AT1G35146, AT2G32170, PDC3, AT4G29780, AT1G35545, PAP7, AT2G28570, GLR2.7, AT1G69450, AT4G08860, BGLU25, LHT1, NOF1, AT3G58420, CKL2, DDI1, TPP, AT2G16760, RHA1B, ROPGEF6, 3BETAHSD/D2, LRL2,
AT1G48220, AT5G49540, HAL3A, PAH2, AT5G57760, AT1G03820, ZFP1, LOG3, AT1G51620, HAT3, XXT5, PMT5, AT3G47050, AT5G28523, DFL1, AT5G08300, AT2G25430, AT5G15480, AT3G15480, AT2G29065, PMT1, AT2G32179, AT3G45275, ABCC1, AT3G58975,
XPO1A, AT1G79870, AT5G61835, AT5G51880, NAC048, BAM2, AT2G44060, NRPB4, AT5G51680, AT2G32320, AT2G35945, UGT84A2, IGMT1, AT3G54150, AT5G54220, AT3G33070, AT3G63270, AT3G57110, EXLA3, TTL3, TOE2, A/N-InvC, AT5G58150, AT1G77270, AT1G52155,
AT5G51270, BETA-OHASE 1, AT2G14080, AT3G49210, RABA6b, CB5-D, SNAP33, AT3G15130, AT1G67328, LBD7, PIRL5, AT1G21550, AT1G33600, AT3G41979, AT5G53020, WIP5, CP1, AT5G60170, UGP1, POR, AT5G28580, AT4G19590, AT5G36240, IAA7, SCPL15,
AT5G33415, AT2G14190, AT3G47000, AT5G27650, AT3G22020, AT5G38396, RHS8, AT1G18170, AT4G13500, AT2G35910, AT4G30060, AT1G63480, AT1G09360, ERO1, TPK1, AT5G49170, AT3G59000, EXO70H5, AT1G32930, AT5G37000, AT3G15810, AT1G11925, RGXT3, AT2G43120, AT4G24750,
AT1G33855, AT1G64910, QSOX1, AT5G37790, RABB1a, ARCK1, PLC8, AT4G16230, ATG6, bZIP2, CER7, AT4G28170, LAC2, AT3G13980, CER2, SD1-29, AT5G35540, AT5G49430, MYB25, AT3G05727, AT1G11220, ORP2A, AT3G01230, AT4G21213, CDI,
BLH1, AT2G20921, ACO3, AT3G46850, AT5G44575, AT3G60480, HB30, AT1G20875, AT1G16225, AT3G01400, LCR29, SZF1, APK, EMB3144, PEP7, ABI3, IQD19, ARF19, DREB2C, AT1G11490, AT5G01670, OEP80, NADK1, NDPK1, AT5G37270,
AT3G22520, AT1G11370, AT3G03680, AT4G10520, FTSZ2-2, AT5G01130, RD19, AT3G43955, NAC047, CBL1, AT5G54050, AT4G32390, AT2G44370, AT1G50770, iqd2, EXPB1, AT4G30490, AT5G54870, AT3G19323, AT1G67310, NAC007, SK 11, RPL23AB, SAMC1, CYP71A20,
TIFY8, AT1G68470, OBP2, AT3G13590, AT5G35580, AT5G37080, AT5G44720, AT4G37900, AT5G36925, AT5G54720, AT4G05170, VAP27-1, LIP1, AT2G10965, AT1G07650, AT4G30410, AT2G18690, TOPII, CYP81D5, AT5G60980, AT5G15700, PIRL2, GLR2.3, AT5G55330, AT2G31670,
AT5G16470, CESA6, AT2G33890, MORF6, AT1G12190, AT5G50315, RGA1, AT5G05140, AT3G28350, RGLG4, P4H13, AT3G45530, GRH1, PP2-B14, AT5G19290, AT5G59410, AT1G02610, GL22, AT3G57640, AT4G12490, WRKY30, AT5G53420, AT2G25697, AT5G03490, HERK1,
AT1G12938, AT4G30010, COBL7, AT3G61690, AT1G18910, AT3G62180, AT2G21385, AT2G01130, BSK7, NOP56, JP630, AT4G27560, SVL1, AT4G32460, AT2G39040, AT1G35430, AT5G60580, AT3G18870, AT3G04590, PDAT, AT3G52030, AT1G51860, AT4G12750, AT5G06540, AT3G27950,
RABC2A, AT3G03855, AT5G45000, AT3G03610, AT4G22640, ERF7, AT4G13495, HAI1, AT5G03495, PBCP, AT3G29220, SRO4, NTMC2T6.1, AT5G35073, RLP30, RRA3, ABCG28, AT4G18282, AT1G13000, AT3G43980, MIRO1, AT5G51800, PUB24, AT1G60835, AT1G27890,
SPP1, SYP42, P5CS2, AT5G57820, RLP19, AT1G44160, AT4G02250, AT3G55840, AT4G23515, AT3G25600, AT2G39430, MIR172c, ATPQ, AT3G20885, RABA2D, ABCF4, AT3G10439, NIA2, LCR34, AT3G06130, EXT4, AT4G30350, FAR4, EDA34, BEH2,
AT3G53190, ENODL14, AT3G33131, NDL1, AT1G76980, SRS6, HA2, AT3G54100, GASA1, AT2G32220, AT3G56330, AT1G02550, AT1G05510, AT1G14390, PMSR2, AT1G54220, XTH18, RLP23, AT2G24735, AT5G36990, AT5G64190, KUP6, AT3G29000, RGXT2, LYM2,
AT1G66310, WRKY9, AT5G27095, AT2G36470, PUM10, AT5G52880, ckl4, AT3G49200, AtRZ-1b, CDS1, AT1G36130, ACYB-2, ZW18, NMD3, AT4G13690, XBAT31, AVA-P4, AT5G28935, AT5G37250, AT3G58890, SRF5, AT3G24530, AT1G19830, LON1, AT2G21010,
NAS1, AT3G18840, CPK33, CYP82C3, AT1G64500, AT5G08650, BGAL17, HMG2, GGH2, FEZ, AT5G61880, AT3G10610, AT1G50450, AT4G36500, MTM1, AT4G01897, AT3G56550, AT4G05310, CP12-3, AT2G33280, AT1G22440, DAR6, AT4G28703, AT2G38970, THO7,
AT2G23200, BEH1, AT5G03390, ABCG12, DUR3, AT3G29650, AT2G16990, AT2G28280, AT1G22550, TET4, AT2G36040, AT3G09490, AT5G35777, GSA2, BBX30, AT3G11580, RPL24A, AT1G27695, AT3G07750, NRPA1, RIPK, AT3G17750, AT1G51900, BSK10, AT5G51730,
AT3G09405, APRL5, NPR3, CARB, AT4G07940, PLC1, MYB49, AT3G30281, GAD3, A/N-InvB, LSH4, AT3G12370, AT3G01380, AT2G36550, AT3G06630, AT1G14260, AT4G33910, AT3G21080, AT3G60170, MYB2, AT1G62660, PLL3, AT1G05790, AT3G17150, AT1G26390,
AT1G26410, AT5G57010, AT1G05136, DOF2, AT1G75590, AT1G55535, MAP65-5, TOP1BETA, AT5G45490, AT3G18779, AT1G53430, AT2G37780, AT5G10400, AT3G02360, AT4G03010, PERK2, WIP1, AT3G25720, AT1G29730, AT3G57760, CLPP4, AT1G70782, AT4G25670, BEE3, AtIPCS2,
AT5G22560, TPPJ, KAT1, IPT7, AUR3, DRB5, AT3G04270, AT1G74120, CARA, CBL7, GSA1, AT1G09620, IPT5, UBP1B, ILL3, MEF8, AT3G47090, ASN3, SPL14, IDD12, AT1G77520, LOX2, MAN1, ty2, RLP33,
AT5G23650, IPP2, IAR1, AT1G30350, RFC1, AT3G03500, AT1G19968, AFH14, NSI, AT3G47980, AT2G05786, XTH29, AT2G14590, AT1G23205, ABCB15, PTB1, ACI1, AT4G31410, AT1G05675, AT1G24560, AT1G75640, AT1G45242, AT2G19880, XI-I, AT1G08340,
AT5G62770, AT4G17070, SAG20, ACA11, AT2G04260, AFO, AT2G27310, IQD6, WRKY51, SUP, TBL21, AT5G53486, SULTR2;1, ATLIG4, AAC2, AT4G25610, AT1G31130, AT2G40020, AT4G39952, AT4G21700, AT3G62630, AT1G78170, ABCB11, AT2G28270, AT4G40070,
AT4G10430, FAB1B, AT5G59330, AT1G30190, ISU1, AT1G28007, AT4G27875, AT2G45670, INVH, AT1G53625, AT5G59500, AT4G17700, AT3G52535, AT1G05220, AT1G29010, AT4G23610, PRXCA, CRK8, AT5G62420, AT1G70720, AT5G18360, AT3G17140, AT1G77790, AT1G49920, AT2G16955,
ACLA-3, AT3G07540, AT3G17225, AT5G64342, AT1G18560, AT1G76800, AT4G01245, CDA1, AT3G48830, AT1G10140, RAD54, ALP, AT5G40340, AT1G76360, AT1G32650, AT2G25025, LBD24, AT3G29771, AT4G31760, VAMP725, AT1G38065, AT5G19100, AT5G39020, AT3G45030, AT3G23175,
AT2G20835, EDA8, AT5G23820, GCS1, PLA2-DELTA, AT1G76600, AT1G69660, AT3G10880, AT4G02480, AT3G48640, CYP705A28, AT2G25975, AT5G55100, ABI1, LPPepsilon2, AT2G23210, AT3G43890, AT3G17070, ENODL9, CYP96A1, RMA2, AT2G05260, AT2G31240, CYP78A5, AT4G16141,
AT1G24530, PDV1, CLT2, AT2G45530, AT3G62220, VSR5, ALF5, AT1G56500, AT3G47580, TBL37, AT5G41590, NGA1, PTF1, CSLG3, AT4G29260, AT4G23730, OASB, AT5G07360, D27, AT3G50900, AT3G57460, AT2G01010, AT5G61350, DTA2, FTIP1,
AT2G42955, AT3G45242, STN7, AT2G24880, AT5G62865, CSLA11, AT3G61810, AT1G78860, AT2G40250, AT5G01881, AT3G23390, HWI1, WRKY7, ERCC1, AT1G74750, AT3G01590, AT1G67570, NEDD1, EXO70F1, AT4G39380, AT3G53490, AT1G70949, POK2, AT1G28980, SYP111,
CPK6, scpl1, ILR2, AT3G50170, ADT1, KCS18, AT5G37560, ZIP11, GPAT3, AT1G17400, FZR2, SMC3, AT5G28823, AT3G28880, AT5G65130, AT1G76120, AT1G17940, MRN1, LSH6, AT3G06142, LHT7, ZF2, AT2G39950, AT3G04140, EMB2799,
PYL3, AT1G26940, AT2G16750, AT5G57510, UCC2, AT2G47360, AT1G52810, AT4G16800, AT3G57540, DUF4, SAC52, VOZ1, AT2G12640, CYP705A12, AT2G40230, RR23, SCN1, AT3G09735, BRM, WIH2, AT3G52920, AT1G34095, NMT1, AT2G34655, CYCD3;1,
AT5G57625, NUDX26, AT2G46535, AT1G21060, AT4G08640, AT5G45760, AT4G36370, AT1G80450, TT2, AT1G48980, MYB45, CAMBP25, AT4G37180, AT2G15780, AT3G46350, AT4G12423, AT2G34740, MYB66, AT5G23160, AT5G18210, ABCG25, AT1G33930, NEK6, AT3G56300, AL4,
AT3G01030, AT1G10040, TPR9, AT4G25620, AT5G05350, MYB47, scpl20, AT3G23245, AT5G09290, CPSF160, AT4G02830, SDN2, AT4G26483, AT4G02540, AT3G28770, CNBT1, AT1G43675, AT4G28340, NLA, AT2G18600, TKI1, CLE7, AT1G64255, AT3G52490, AT1G59910,
AT5G61345, AT5G52410, WAVE5, KEU, AT2G24240, AT3G50040, AT2G19010, GLR2.1, AT3G44798, AT5G18310, AT3G15940, EMF1, AT5G13360, AT3G59470, AT2G35742, AT1G32928, AT1G78250, GRF6, AT3G57590, AT1G65486, LCR5, AT3G08910, AT4G10170, MLO14, AT4G24130,
AT1G35115, AT2G16220, AT1G55550, AT5G32925, AT5G10760, AT2G39530, CYCB2;2, LUL3, AT4G24050, AT1G73600, AT2G33930, AT3G43670, AT3G63360, AT5G55510, AT1G18810, AT5G41660, IAA8, AT2G39640, AT2G27590, AT2G01510, AT2G22080, AT1G61550, HMGB6, LCR82, AT5G42050,
AT1G33820, MMD1, AT5G48960, ATN1, CSLA02, CSLA14, HSFB3, PP2-B13, AT1G23840, AT2G37980, AT2G35820, AT2G31345, MYB17, AT5G04860, PROT2, MIR779, RPN1A, PHT1;9, AT1G54905, AT4G01290, AT1G78730, TAO1, AT1G63220, AT3G22845, RPP5,
NRPB2, MYB29, AT1G55930, AT5G51780, AT2G16240, VAT1, AT2G02050, ABCC12, AT1G26860, MYB86, MAP65-7, ALDH2C4, BAG4, AT1G70550, PRX52, AT3G53235, MEE66, AT5G54170, MYB58, AT2G21680, PP2C52, ARGOS, AT5G51420, RDUF1, MC3,
CKL6, AT3G55470, AT2G18420, emb1513, AT5G40690, AT2G15020, AT1G04230, AT5G40720, AT3G43850, OST1, AT3G03930, AT3G47543, AT4G36230, AT3G44093, PUB18, AT5G01750, SHN2, PRE1, LigB, AT1G63295, AT4G03250, MMP, AT4G40020, AT1G65490, RBP47A,
PSK4, GH3.1, AT3G55350, AT4G01210, LAC17, HAP8, AT3G25290, SGT1A, AT2G35360, AT3G49400, AT5G06570, PGAZAT, GUS1, AT3G44757, AT1G02540, AT1G55590, HAP6, AT2G22820, AT5G64343, AT1G61360, EMS1, HK5, IPS1, AT3G15710, TAFII59,
AT3G32435, AT5G51490, AT1G47370, CYP81D7, BET9, AT2G40955, NCED3, CYP706A7, ATP-PRT1, AT3G63380, AT4G20430, HIR2, NAS2, AT1G18680, AT3G47590, GORK, AT1G76610, KAC1, KCS6, EHD2, AT1G03830, CYP708A3, AT1G27120, AT3G20160, BSU1,
SWEET7, HR3, AT4G00560, AT2G18010, NGA2, AT2G41050, CYP71B7, AT3G15700, ABCI12, AT2G24370, CLE43, AT4G26210, CSLG1, WRKY22, AT2G13170, AT4G16810, AT3G43540, AT2G21020, IAA10, AT3G21338, PIT1, ACS6, RSH1, AT1G30780, AT5G41280,
VSR6, AT5G56890, AT1G68180, GAD5, AT4G11300, ARP9, AT1G27020, AT3G47040, AT5G43030, emb1997, MIR399d, AT1G51610, AT5G53740, RGP3, SDG16, AT3G59070, QRT2, BRIZ1, AT2G33205, AT1G62490, PRHA, CNGC11, AT3G02430, AT3G12900, AT3G04000,
AT3G25680, RPP8, AT1G72250, AT3G08820, AT3G44805, AT1G24405, CDS2, AT3G48440, AT2G33390, MYB102, AT3G07310, RLP2, AT2G45610, MCA1, AT4G25030, AT5G58375, AT4G15050, AT5G19172, AT4G19370, AT5G37130, AT1G54890, AT3G54440, AT1G73740, CYP705A8, AT5G44660,
AT1G22860, ADR1, AT2G05803, ICK3, IQD25, AT1G70380, NUFIP, PHT1;3, EMB2788, AT2G27980, CYP96A4, AT3G47830, WDR5b, UAP56a, AT2G28790, TAP38, LTI78, AT3G15935, ABCG1, AT2G26970, AT3G48020, AT3G05320, AT5G38905, AT4G00890, AT5G47225,
AT5G28927, AT1G71250, LSM6A, MIR773a, AT5G47530, PRR5, AT2G07100, UGT71D1, AT3G03845, AT4G16650, AT1G58037, AT5G42330, GPRI1, PSK6, AT5G38710, AT3G21620, AT1G07220, CYP86A4, EHD1, AT5G19580, AT4G14980, LPA1, DEG8, AT1G08710, ABCG29,
AT2G38480, AT1G07473, AT5G64341, AT2G42320, PES2, AT3G60420, LACS4, ATML1, AT5G13240, WR3, BGLU17, AT1G11440, AT5G13560, TBL1, AT3G27540, AT1G75810, UXS5, AT3G43960, AT1G55200, MUR4, AT2G08986, LOX3, SPHK2, NAC090, WIH3,
AT1G77780, AT3G58310, AT5G14330, AT3G49050, MTHFR2, AT3G60110, emb2746, AT5G27771, AT3G62422, AT2G22620, AT2G29628, CYP71B27, AT1G21010, NIT2, AT2G34330, AT3G47210, AT2G15340, ATR2, TH7, AT5G35066, BRU6, AT2G04042, SEP1, AT3G02630, AT4G37250,
ACS5, AT1G77280, GolS5, ZAT11, AT4G25090, AT5G64460, mtHsc70-1, TH8, AT5G67510, HSP23.6-MITO, AT3G61310, AT3G61300, AT3G46360, AT1G56190, AT1G04840, PLC9, AT5G37470, MC2, WRKY33, AT1G22330, GATL3, AT1G08350, AT3G47110, AT2G31420, ABIL1,
AT5G42560, AT1G02410, MSRB8, ACA10, UMAMIT37, AT1G66450, AT1G18270, AT1G55700, WRKY11, AT1G62320, TBL7, AT1G74610, AT2G45434, EMB2729, SYP112, AT1G07190, AT4G27190, HA1, AT5G57120, AT5G44875, AT4G19870, AT1G02020, AT5G26130, AT5G10310, AT5G53940,
AT5G64735, SC3, AT3G01060, AT1G27750, AT5G59680, ATG3, AT1G76520, AT3G60370, HA5, AT2G21860, AT1G20380, AT1G48210, DIN9, BXL2, AT1G63070, UBC16, PLDGAMMA1, AT1G05894, AT5G52030, AT1G05950, AT1G69050, AT3G57120, GSTU27, CYS2, RGS1,
HMGS, EDA31, AGL16, GTE8, AT1G42420, CLV1, ACS9, AT4G01516, AT3G02890, Rap2.6L, AT5G29024, AT5G14860, AT3G16700, AT3G63095, IAA2, AT2G22160, EGY2, MT1A, PHT1;4, AT3G55050, AT4G38060, AT3G21100, XTH30, AT3G02010, AT5G64790,
AT3G28480, AT5G14710, HSF3, AT1G10180, AT2G39210, SK32, PCR1, PFK3, BZIP17, AT2G25720, AT3G12955, AT1G61730, SCL13, ZIP2, AT5G05330, CIPK23, AT1G66345, IRT3, AT1G71730, AT1G78922, AT2G25409, AT5G15740, AT2G20760, APRR2, AT5G53910,
GDI2, AT5G26760, AT5G62150, AT1G22403, LSU2, NodGS, AT2G34730, AT4G20000, MEK1, UCP5, RR24, PME38, AT3G07700, AT3G26747, ATAF1, AT4G00165, AT1G66460, AT2G24170, OPT7, BAM6, AT5G27925, CRK5, AT1G49730, AT3G25570, AT1G14580,
AT5G10890, AT1G73160, ABCG30, AT2G39420, AT1G05120, AT1G74840, AT3G60940, AT1G35830, AT3G17780, AT2G15555, ACX1, NAC102, PDIL1-3, AT1G68110, VTC5, AT4G34180, AT3G46370, E2F3, AT1G15810, AT3G06880, AT2G39400, VAMP727, AT3G15760, AT5G64170, AT2G32295,
MYB10, AT5G45120, ARI5, PEN2, AT5G55980, CYP81D1, AT5G16280, MOS7, AT2G26200, SCP2, AT5G54040, AT3G33187, GATL5, RIP4, AT2G26270, CYP716A2, MES14, AT1G73850, UGT84B1, DRB4, PYD2, AT5G37490, EME1A, CRK25, AT1G10900,
bZIP1, AT3G54802, FQR1, AT3G52860, CYP83A1, BES1, EXPA15, AT4G40050, CIB5, AT5G02890, AT2G37730, AT4G00810, AT5G11250, SCI1, UBP15, AT1G34570, AT1G15840, VEL1, AT4G11560, AT2G36410, AT3G29725, AT3G62650, BZIP61, CPK21, AT4G22030,
AT4G03820, AT1G78850, AT3G07320, MYB99, HSF A4A, AT5G66455, MORF4, AT5G44375, AT2G41835, IQD22, GPX3, MSH6, PYD1, GH9B6, CNX5, AT1G55840, RTV1, AT3G20370, AT2G32291, AT3G12910, XLG2, HB17, ILL6, CYP702A7P, AT3G61610,
PAB1, FAS2, SPI, AT3G23260, TBL42, NSL1, BBX28, APK2A, RPS5, GLR3.3, AT5G64120, AT3G13950, AT4G18815, AT4G24310, AT3G50390, AT1G27670, SBT4.12, AT1G28310, BPEp, AT5G44065, AT5G03140, SOX, AT3G45180, A/N-InvF, AT3G53950,
AT5G51570, AT5G65480, GRXS13, HDG11, AT5G56240, EMB1290, AT4G36430, AT5G10540, MIR829, AT4G36700, AT3G09385, AT3G48660, AT3G45690, SYP131, AT2G15840, AT2G30766, AT4G40065, AT4G12270, AT5G22390, ATMS1, AT5G44090, AT3G52470, AT4G15260, VRN1, SEC1B,
AT2G37320, OXS2, NF-YC3, AT4G02450, LEA, CLE14, AT5G04810, LBD13, AT3G25400, AT1G31355, AT3G02420, AT3G52800, AT4G18460, AT5G28052, AT4G28000, AT1G61500, AT5G39090, CKX3, MYB21, AT5G18840, AT4G11900, DEL3, AT1G65090, CYP81D3, SEC,
AT5G47070, AT1G05700, AT3G01300, AT1G20310, VHP2;2, AT5G39770, AT1G46840, AT1G47340, AT3G13650, RLP11, AT4G04972, AT2G25500, AT5G03700, PHT1;2, ckl12, BNQ2, AT3G55940, AT1G48268, PLDALPHA2, VRN5, GER1, AT3G57210, DABB1, AT3G49640, AT5G46960,
AT5G47380, AT3G50350, AT4G16840, AT1G73490, AT3G04545, AT4G23470, ANL2, AT3G07450, AT1G34470, TPS8, AT3G20975, CSD2, PME3, AT3G61980, BGAL1, SUVR2, GLB3, DAN1, AT5G41380, GLIP4, AT2G26450, MIR780, CESA9, AT1G49050, KING1,
AT1G01471, AT5G24690, AT1G62050, RR12, MYB51, MIR397a, AT1G55928, AT3G50130, CYP86A1, AT1G04425, CPK17, BARS1, AT2G37510, ZFN2, AT2G02205, XIA, AT1G37037, AT4G18660, AT5G12420, AT1G25530, TIP1;3, AT1G73875, AT3G50050, WOX4, AT3G62580,
AT3G06170, ABCB27, AT1G51270, GLR5, AT3G23040, AT2G13970, ACA2, AT3G50337, AT2G33847, AT3G05545, AT5G54760, AT3G46310, AT2G27900, AT3G21970, PCFS4, AT5G47730, SULTR4;1, NAC052, CYP78A8, AT1G54955, TMKL1, AT1G56540, AT5G67460, AT1G36640, AT3G10750
